# EMODIC ACID

Organism: Homo sapiens
Source: DGIdb

Targets (12):
- USP1 (ubiquitin specific peptidase 1): DTC
- POLH (DNA polymerase eta): DTC
- BAZ2B (bromodomain adjacent to zinc finger domain 2B): DTC
- MAPT (microtubule associated protein tau): DTC
- POLK (DNA polymerase kappa): DTC
- L3MBTL1 (L3MBTL histone methyl-lysine binding protein 1): DTC
- POLB (DNA polymerase beta): DTC
- APEX1 (apurinic/apyrimidinic endodeoxyribonuclease 1): DTC
- HPGD (15-hydroxyprostaglandin dehydrogenase): DTC
- GLS (glutaminase): DTC
- ALDH1A1 (aldehyde dehydrogenase 1 family member A1): DTC
- POLI (DNA polymerase iota): DTC
